CTC-428G20.3
Homo sapiens, miEAA, NPInter mature

microRNAs (6):
- hsa-miR-23c
- hsa-miR-146a-3p
- hsa-miR-323a-3p
- hsa-miR-106a-3p
- hsa-miR-146b-5p
- hsa-miR-21-3p
